Set: ppt1
Organism: Homo sapiens
Source: Harmonizome dataset GeneRIF Biological Term Annotations
Set type: biological term
Association: gene-biological term associations from literature-supported statements describing functions of genes
Measurement: association by literature curation
palmitoyl-protein thioesterase 1. The protein encoded by this gene is a small glycoprotein involved in the catabolism of lipid-modified proteins during lysosomal degradation. The encoded enzyme removes thioester-linked fatty acyl groups such as palmitate from cysteine residues. Defects in this gene are a cause of infantile neuronal ceroid lipofuscinosis 1 (CLN1, or INCL) and neuronal ceroid lipofuscinosis 4 (CLN4). Two transcript variants encoding different isoforms have been found for this gene.[provided by RefSeq, Dec 2008] (NCBI Entrez Gene Database, 5538)

Genes (2):
- PPT1 (palmitoyl-protein thioesterase 1)
- PPT2 (palmitoyl-protein thioesterase 2)
